Cell type: Eosinophils, Immune_plus
Species: Homo sapiens
Database: ScType database
Tissue: Immune_plus

Expressed markers (16):
FOXI1 PRSS41 CCR3 SEMG1 IL5RA THBS4 CLC GATA1 ALOX15 CCL23 SIGLEC8 CEBPE PRSS33 ITGAM FUT4 IL3RA
